# ZNF43

Organism: Homo sapiens
Source: miEAA, NPInter precursor

microRNAs (4):
hsa-mir-194-2, hsa-mir-216b, hsa-mir-29c, hsa-mir-411
